# metanephric interstitial fibroblast development

Organism: Sus scrofa
Source: Gene Ontology annotations
Aspect: biological process
Evidence codes: IEA electronic annotation

The process whose specific outcome is the progression of a metanephric interstitial fibroblast over time, from its formation to the mature structure.

Genes annotated directly (1):
- OSR1 (odd-skipped related transcription factor 1): involved in, IEA

Identifier: GO:0072259
Synonyms: metanephros interstitial cell development
Parent terms: is a renal interstitial fibroblast development; part of metanephric interstitial fibroblast differentiation
